Organism: Mus musculus
Source: miEAA, GO Annotations indirect mature

microRNAs (27):
- mmu-miR-3075-5p
- mmu-miR-351-5p
- mmu-miR-23b-3p
- mmu-miR-3065-5p
- mmu-miR-876-5p
- mmu-miR-298-5p
- mmu-miR-296-3p
- mmu-miR-466h-3p
- mmu-miR-1195
- mmu-miR-5135
- mmu-miR-3089-5p
- mmu-miR-665-3p
- mmu-miR-3082-5p
- mmu-miR-3079-5p
- mmu-miR-19a-3p
- mmu-miR-21a-5p
- mmu-miR-134-5p
- mmu-miR-339-5p
- mmu-miR-1199-5p
- mmu-miR-124-3p
- mmu-miR-10a-5p
- mmu-miR-23a-3p
- mmu-miR-155-5p
- mmu-miR-10b-5p
- mmu-miR-125b-5p
- mmu-miR-706
- mmu-miR-709

microRNA set: necroptotic signaling pathway (GO:0097527)
